Organism: Mus musculus
Source: MSigDB 2026.2.Mm, GO biological process

Members (9):
Nlrp4a, Nlrp4b, Nlrp4c, Nlrp4e, Nlrp4f, Otud6a, Usp38, Yod1, Zranb1

Gene set: GOBP_PROTEIN_K33_LINKED_DEUBIQUITINATION
protein K33-linked deubiquitination
Exact source: GO:1990168
